Organism: Mus musculus
Source: MSigDB 2026.2.Mm, Mammalian Phenotype Ontology

Members (5):
Arhgef1, Gmds, Nub1, Rhobtb1, Sik3

Gene set: MP_INCREASED_LY6C_POSITIVE_NK_T_CELL_NUMBER
increase in the number of NK T cells expressing the memory marker Ly6C
Exact source: MP:0013679
